Organism: Caenorhabditis elegans
Source: WormEnrichr library Coexpression Predicted GO Biological Process 2018
Set type: genes predicted for the term from their co-expression with genes already linked to it

Genes (145):
polq-1, ipla-3, rrf-3, plk-2, ect-2, npp-6, T12C9.7, rpn-5, ima-2, sep-1, plk-1, aspm-1, msh-5, cye-1, nmy-2, nrde-1, dna-2, F52C6.3, hsr-9, rga-3, usip-1, him-3, nse-4, gon-4, cep-1,
him-17, npp-21, cec-10, rtel-1, aptf-3, nop-1, ego-1, rad-50, such-1, immt-2, pash-1, ima-1, pold-1, nos-1, mex-5, spd-5, mut-7, rnp-8, ntl-2.2, mcm-10, sqv-5, exo-1, drp-1, inx-14, coh-3,
drh-3, fcd-2, glp-1, gly-14, puf-8, rcor-1, gld-3, rme-2, cdc-25.1, snpc-1.2, rpn-2, spd-2, xpf-1, npp-9, let-99, fbf-1, fan-1, isw-1, czw-1, rod-1, eri-1, mes-4, rsa-2, K12D12.5, smc-4,
T16G12.6, shq-1, parg-1, htp-3, C17G10.1, nasp-2, ufd-3, him-1, orc-1, sin-3, wago-4, npp-15, sun-1, ani-2, cdk-11.1, tbcd-1, hcp-1, npp-10, ZK973.1, scc-1, msh-2, clk-2, ifet-1, F56D2.2, klp-19,
icp-1, coh-4, hcp-2, aap-1, wrn-1, zyg-9, pole-1, npp-14, smgl-2, prg-1, pgap-1, hrde-1, zipt-7.1, rec-8, lex-1, tbc-2, met-2, ints-2, wee-1.3, apc-1, cyp-31A3, glh-2, fem-3, athp-2, mus-101,
tim-1, mre-11, hcp-4, tpp-2, dog-1, msh-6, sart-3, F25G6.9, gla-3, cku-70, zwl-1, cdt-2, tdc-1, daf-18, rad-51, ztf-8, hpr-17, hira-1, cpb-3, cas-2

Set: mismatch repair (GO:0006298)
